# partial androgen insensitivity syndrome

Organism: Xenopus laevis
Source: Alliance of Genome Resources disease annotations
Evidence codes: IEA electronic annotation

An androgen insensitivity syndrome that is characterized by a 46,XY karyotype and testes that produce age-appropriate androgen levels but have undermasculinized external genitalia due to defects in androgen action.

Associated genes (1):
- ar.L (androgen receptor L homeolog): implicated via orthology, IEA based on AR (Hsa)

Identifier: DOID:0080776
Synonyms: ANDROGEN INSENSITIVITY, PARTIAL, WITH OR WITHOUT BREAST CANCER; FAMILIAL INCOMPLETE MALE PSEUDOHERMAPHRODITISM, TYPE 1; PAIS; partial androgen insensitivities; Partial Androgen Insensitivity; Partial Androgen-Insensitivity Syndromes
Parent terms: is a X-linked recessive disease; is a androgen insensitivity syndrome
